microRNA set: UACUUCU
Species: Gallus gallus
Database: miEAA, miRBase Seed family mature

microRNAs (1):
- gga-miR-6590-3p
